Organism: Mus musculus
Source: miEAA, GO Annotations indirect mature

microRNAs (62):
mmu-miR-3473c, mmu-miR-295-3p, mmu-miR-17-5p, mmu-miR-541-5p, mmu-miR-466q, mmu-miR-1930-5p, mmu-miR-340-5p, mmu-miR-149-5p, mmu-miR-362-5p, mmu-miR-129-2-3p, mmu-miR-124-3p, mmu-miR-30e-5p, mmu-miR-26a-5p, mmu-miR-122-5p, mmu-miR-466i-5p, mmu-miR-216b-5p, mmu-miR-129-5p, mmu-miR-582-3p, mmu-miR-1896, mmu-miR-129-1-3p, mmu-miR-19a-3p, mmu-miR-24-3p, mmu-miR-758-3p, mmu-miR-466l-5p, mmu-miR-3064-5p,
mmu-miR-296-5p, mmu-miR-679-3p, mmu-miR-19b-3p, mmu-miR-302b-3p, mmu-miR-466d-5p, mmu-miR-3067-5p, mmu-miR-155-5p, mmu-miR-3082-5p, mmu-miR-301b-3p, mmu-miR-5125, mmu-miR-1971, mmu-let-7b-5p, mmu-miR-694, mmu-miR-105, mmu-miR-1931, mmu-miR-324-3p, mmu-miR-1981-5p, mmu-miR-223-3p, mmu-miR-3110-5p, mmu-miR-294-3p, mmu-miR-3085-3p, mmu-miR-291a-3p, mmu-miR-5101, mmu-miR-298-5p, mmu-miR-425-5p,
mmu-miR-302a-3p, mmu-miR-692, mmu-miR-466k, mmu-miR-302d-3p, mmu-miR-34b-5p, mmu-miR-343, mmu-miR-760-3p, mmu-miR-150-5p, mmu-miR-133a-5p, mmu-miR-26b-5p, mmu-miR-3470b, mmu-miR-5127

microRNA set: virus receptor activity (GO:0001618)
